# HP_NEOPLASM_OF_THE_TRACHEOBRONCHIAL_SYSTEM

Organism: Homo sapiens
Source: MSigDB 2026.2.Hs, Human Phenotype Ontology

Neoplasm of the tracheobronchial system

Members (23):
KRAS, COL4A6, PPP2R1B, PRKN, DICER1, TERC, SFTPA2, KEAP1, MUC5B, TERT, PIK3CA, CYP2A6, MAP3K8, COL4A5, ERCC6, IRF1, ERBB2, SLC67A1, CASP8, EGFR, BRAF, SFTPC, FASLG

Exact source: HP:0100552
